# abnormal guard hair morphology

Organism: Mus musculus
Source: Mouse Genome Informatics, Mammalian Phenotype annotations of single-gene genotypes

any structural anomaly of the long, straight truncal hairs that contain two air cells in the medulla

Genes whose perturbation gives this phenotype (8):
- Eda (ectodysplasin-A): Eda<Ta>/Y PMID:13103353
- Fgf5 (fibroblast growth factor 5): Fgf5<go-Y>/Fgf5<go-Y>
- Gsdma3 (gasdermin A3): Gsdma3<Dfl>/Gsdma3<+> PMID:12164921
- jd (juvenile depilation): jd/jd
- Krt27 (keratin 27): Krt27<stpm>/Krt27<stpm>
- Nsdhl (NAD(P) dependent steroid dehydrogenase-like): Nsdhl<Str-1H>/Nsdhl<+> PMID:10369263
- Sox2 (SRY (sex determining region Y)-box 2): Sox2<lcc>/Sox2<lcc> PMID:12036291
- wam (whiskers amiss): wam/wam PMID:10754100

Further genes annotated to more specific terms (14):
Cux1, Dsg4, Edar, Edaradd, Egfr, Ets2, Fgf20, gs, Krt25, Ovol1, Ta33Hl, Tal44H, Tgfa, Traf6

Identifier: MP:0000397
Synonyms: abnormal monotrich hair morphology
Parent terms: is a abnormal coat/ hair morphology
Child terms with annotated genes: splitting of guard hairs (1); increased curvature of guard hairs (3); absent guard hair (10); abnormal guard hair length (2)
